Carcinoid tumor
Homo sapiens, Enrichr library Rare Diseases GeneRIF Gene Lists

Set type: genes associated with a disease
Resource: https://www.ncbi.nlm.nih.gov/gene/about-generif

Genes (187):
SSTR2 RPSA PDGFRA CDK1 CLDN16 DICER1 CTNNB1 KCNJ3 ATP4A PDGFRB RASSF1 CD200 IPMK TYMS GPRC5A NTSR1 PXN TOP2A NES SSTR5 TAC1 HSP90AA1 CA9 CD99 GHRL
ERCC1 LYVE1 PRKD2 CDH2 CEACAM1 NAPSA PDCD4 IL2RA MIR155 CARTPT NKX2-1 MET LUM PTK2 B3GAT1 SOX9 NPPB EGFR SDHD KCNJ9 SLCO6A1 GHRH KRAS GLI1 ENG
NEUROD1 WT1 MMP9 MIR96 CGA ELOA GC MUTYH TP63 NTS NTSR2 RET IGF2BP3 ZBTB16 CHRNA7 CFTR SNAI1 PRMT5 CDKN1A CASP8 DSG3 POU5F1 AKT1 E2F1 CLDN2
FPGS PHOX2B SOX10 FEV ELAVL4 ADCYAP1R1 MIR21 NCOR2 RACGAP1 SLCO4A1 PKD2 MIR133A1 RAF1 ERBB3 APLP1 GHSR DPYSL5 TFE3 SLC18A2 THY1 FCER2 NOTCH1 KRT20 HSPB6 PAX5
INHBA NF1 MEN1 KIT INSL5 CD44 CDK5 NKX2-2 SALL4 CXCR4 HMOX1 AQP4 FOLR1 STK11 MAP2 TEK CCN2 NFKB1 VEGFA CLDN7 SLC2A1 NUTM1 CDX2 H1-5 DAD1
ANGPT2 CLDN4 MTOR SLCO5A1 KCNJ5 KDR SLC18A1 TP53 CCKBR CRHR1 PAX8 MTA1 GATA3 TERT SRPX GNAS ASCL1 E2F3 OTP BRAF SLC3A2 OR51E1 ERBB4 SHH KRT5
MIR24-1 CLDN1 MAP2K1 SLC7A5 KRT19 ERBB2 PYY CLDN3 TGFBR1 ARF1 PDCD1 POMC KLF4 CXCL12 SCTR CHGA FZD7 PAK3 IL2 CA2 SSTR3 KCNJ6 CD274 CDKN1B VIM
GAST PCBP4 MKI67 EZH2 CDKN2A PIP ASH1L IGF1 CDH1 PTHLH FOXM1 TGFB1
